Gene list: DCTN2
Species: Homo sapiens
Database: Enrichr library BioPlex 2017
Set type: proteins that physically interact with the named protein or belong to its complex
Resource: http://bioplex.hms.harvard.edu/

Genes (22):
- FBXO28 (F-box protein 28)
- CCDC138 (coiled-coil domain containing 138)
- MIS18A (MIS18 kinetochore protein A)
- CSPP1 (centrosome and spindle pole associated protein 1)
- ACTR10 (actin related protein 10)
- BORCS6 (BLOC-1 related complex subunit 6)
- KLHL2 (kelch like family member 2)
- DCTN1 (dynactin subunit 1)
- ACTR1A (actin related protein 1A)
- UQCRH (ubiquinol-cytochrome c reductase hinge protein)
- DCTN5 (dynactin subunit 5)
- CAPZA2 (capping actin protein of muscle Z-line subunit alpha 2)
- INAVA (innate immunity activator)
- ACTR1B (actin related protein 1B)
- EXD2 (exonuclease 3'-5' domain containing 2)
- DCTN3 (dynactin subunit 3)
- PDGFD (platelet derived growth factor D)
- DCTN6 (dynactin subunit 6)
- RPS19BP1 (ribosomal protein S19 binding protein 1)
- RIC8A (RIC8 guanine nucleotide exchange factor A)
- DEFB127 (defensin beta 127)
- DCTN4 (dynactin subunit 4)
